Organism: Macaca mulatta
Source: Gene Ontology annotations
Aspect: cellular component
Evidence codes: IEA electronic annotation

Genes annotated directly (3):
- MISP: colocalizes with, IEA
- MAPRE3 (microtubule associated protein RP/EB family member 3): located in, IEA
- MAPRE1 (microtubule associated protein RP/EB family member 1): located in, IEA

GO term: mitotic spindle astral microtubule end
Any microtubule end that is part of a mitotic spindle astral microtubule.
Identifier: GO:1905721
Synonyms: mitotic spindle astral microtubule tip
Parent terms: is a microtubule end; part of mitotic spindle astral microtubule
